Organism: Canis lupus familiaris
Source: Gene Ontology annotations
Aspect: biological process
Evidence codes: IEA electronic annotation

Genes annotated directly: involved in, IEA (5):
SEMA4A, NFKBIZ, STAT4, TMEM98, HMGB1

Further genes annotated to more specific terms (2):
MTOR, TBX21

GO term: T-helper 1 cell differentiation
The process in which a relatively unspecialized T cell acquires the specialized features of a T-helper 1 (Th1) cell. A Th1 cell is a CD4-positive, alpha-beta T cell that has the phenotype T-bet-positive and produces interferon-gamma.
Identifier: GO:0045063
Parent terms: is a alpha-beta T cell activation involved in immune response; is a T cell differentiation involved in immune response; is a T-helper cell differentiation; part of T-helper 1 type immune response
Child terms with annotated genes: T-helper 1 cell lineage commitment (2)
